Regulon: ABI5 binding targets
Species: Arabidopsis thaliana
Database: Plant Cistrome DAP-seq (O'Malley et al. 2016)
Family: bZIP
Product: Basic-leucine zipper (bZIP) transcription factor family protein
GEO sample: GSM1925770
Assay: DAP-seq on PCR-amplified, unmethylated leaf genomic DNA
Peaks: 4378
Target rule: peak summit from 1,000 bp upstream to 200 bp downstream of the gene start

Genes with a peak near their start (2185):
A/N-InvC, AAE14, AAE17, AAE3, AAE7, AAH, AAP7, AAPT1, ABA3, ABCA10, ABCA11, ABCA12, ABCA9, ABCB21, ABCB28, ABCB3, ABCC13, ABCC5, ABCF1, ABCF2, ABCF5, ABCG1, ABCG16, ABCG25, ABCG34,
ABCI19, ABCI21, ABF3, ABI5, ABIL1, ACD2, ACR1, ACR6, ACR7, ACR8, ACT12, ACX2, ACYB-2, ADF3, ADH1, ADK, AE7, AFP2, AFP3, AGL21, AGL44, AGO1, AGO2, AGP1, AGP2,
AGT2, AGY1, AHG1, AHL18, AIR12, AIRP2, AK-HSDH I, AK-HSDH II, AKR4C10, ALDH5F1, ALG3, ALIS5, ALP, ALPHA-VPE, ALY1, AMY3, ANNAT1, ANT1, ANTR2, AOR, AOX2, APE1, APPR6, APR2, APS1,
AQI, ARA-2, ARA12, ARF2, ARLA1C, ARO2, ARP8, ARPC3, AS1, ASG1, ASG4, ASIL2, ASP3, AT-HSFA7B, AT1G01240, AT1G01830, AT1G01840, AT1G02074, AT1G02660, AT1G02670, AT1G02700, AT1G02816, AT1G03020, AT1G03022, AT1G03030,
AT1G03040, AT1G03050, AT1G03260, AT1G03270, AT1G03440, AT1G03520, AT1G04140, AT1G04290, AT1G04320, AT1G04420, AT1G04500, AT1G04501, AT1G04560, AT1G05350, AT1G05805, AT1G05870, AT1G06120, AT1G07030, AT1G07080, AT1G07175, AT1G07210, AT1G07590, AT1G07870, AT1G08170, AT1G08210,
AT1G08890, AT1G09470, AT1G09480, AT1G09483, AT1G09520, AT1G09870, AT1G10020, AT1G10090, AT1G10350, AT1G11010, AT1G11020, AT1G11070, AT1G11145, AT1G11230, AT1G11380, AT1G11480, AT1G11880, AT1G11930, AT1G11960, AT1G11970, AT1G12120, AT1G12130, AT1G12451, AT1G12460, AT1G12570,
AT1G12600, AT1G12990, AT1G13640, AT1G13820, AT1G14010, AT1G14020, AT1G14205, AT1G14345, AT1G14490, AT1G15045, AT1G15140, AT1G15150, AT1G15165, AT1G15170, AT1G15175, AT1G15180, AT1G15290, AT1G15320, AT1G15330, AT1G15830, AT1G15970, AT1G16290, AT1G16740, AT1G16790, AT1G18090,
AT1G18270, AT1G18310, AT1G18320, AT1G18360, AT1G18460, AT1G18740, AT1G18770, AT1G18773, AT1G19000, AT1G19140, AT1G19210, AT1G19394, AT1G19396, AT1G19490, AT1G19530, AT1G19650, AT1G19660, AT1G19680, AT1G19840, AT1G19970, AT1G19980, AT1G20070, AT1G20100, AT1G20110, AT1G20170,
AT1G20180, AT1G20225, AT1G20230, AT1G20890, AT1G20970, AT1G21326, AT1G21510, AT1G21670, AT1G21680, AT1G21770, AT1G21790, AT1G21940, AT1G21975, AT1G22600, AT1G22750, AT1G22767, AT1G22850, AT1G22860, AT1G23040, AT1G23070, AT1G23440, AT1G23710, AT1G23750, AT1G23830, AT1G24130,
AT1G24530, AT1G24580, AT1G25300, AT1G25422, AT1G25570, AT1G26665, AT1G26690, AT1G26790, AT1G27000, AT1G27150, AT1G27330, AT1G27420, AT1G27461, AT1G27470, AT1G27480, AT1G27670, AT1G27930, AT1G27990, AT1G28395, AT1G28530, AT1G28540, AT1G28680, AT1G28820, AT1G28830, AT1G29060,
AT1G29180, AT1G29310, AT1G29870, AT1G30130, AT1G30320, AT1G30630, AT1G30640, AT1G31150, AT1G31270, AT1G32710, AT1G33350, AT1G33360, AT1G33590, AT1G33600, AT1G33610, AT1G33612, AT1G34420, AT1G34630, AT1G42480, AT1G43580, AT1G43600, AT1G44000, AT1G47820, AT1G47970, AT1G47980,
AT1G48120, AT1G48405, AT1G48830, AT1G48840, AT1G49870, AT1G49952, AT1G50440, AT1G50450, AT1G50732, AT1G51400, AT1G51560, AT1G52220, AT1G52325, AT1G52343, AT1G52347, AT1G52415, AT1G52590, AT1G52600, AT1G52615, AT1G52618, AT1G52680, AT1G52790, AT1G52800, AT1G52855, AT1G52990,
AT1G53025, AT1G53163, AT1G53340, AT1G53400, AT1G53560, AT1G53950, AT1G54095, AT1G54200, AT1G54310, AT1G54840, AT1G54850, AT1G55265, AT1G55365, AT1G55590, AT1G55820, AT1G56040, AT1G56045, AT1G56165, AT1G56180, AT1G56220, AT1G56710, AT1G57540, AT1G59950, AT1G60200, AT1G61065,
AT1G61200, AT1G61240, AT1G61370, AT1G61780, AT1G61790, AT1G62181, AT1G62420, AT1G63290, AT1G63420, AT1G63860, AT1G63880, AT1G64010, AT1G64020, AT1G64050, AT1G64065, AT1G64385, AT1G64470, AT1G64600, AT1G64618, AT1G65870, AT1G66890, AT1G67400, AT1G67700, AT1G67785, AT1G67792,
AT1G67856, AT1G68300, AT1G68440, AT1G68526, AT1G68620, AT1G68650, AT1G69460, AT1G69470, AT1G69480, AT1G69570, AT1G69800, AT1G69890, AT1G70280, AT1G70420, AT1G70480, AT1G70590, AT1G70640, AT1G70650, AT1G70949, AT1G70950, AT1G71110, AT1G71350, AT1G71840, AT1G72190, AT1G72510,
AT1G72820, AT1G73050, AT1G73120, AT1G73130, AT1G73170, AT1G73560, AT1G73570, AT1G73580, AT1G73860, AT1G73875, AT1G73885, AT1G73920, AT1G73980, AT1G74370, AT1G74448, AT1G74450, AT1G74730, AT1G74840, AT1G74929, AT1G75090, AT1G75530, AT1G75590, AT1G75620, AT1G75730, AT1G75740,
AT1G75770, AT1G75800, AT1G76020, AT1G76240, AT1G76290, AT1G76440, AT1G76450, AT1G76600, AT1G77220, AT1G77250, AT1G77370, AT1G77480, AT1G77770, AT1G77810, AT1G78020, AT1G78070, AT1G78140, AT1G78150, AT1G78230, AT1G78280, AT1G78910, AT1G78995, AT1G79150, AT1G79630, AT1G79780,
AT1G79950, AT1G80230, AT1G80550, AT1G80555, AT1G80610, AT1G80850, AT2G01010, AT2G01020, AT2G01021, AT2G01023, AT2G01275, AT2G01422, AT2G01554, AT2G01580, AT2G01600, AT2G01920, AT2G02410, AT2G03700, AT2G03740, AT2G03810, AT2G04845, AT2G04850, AT2G05160, AT2G05430, AT2G05765,
AT2G05920, AT2G06555, AT2G06562, AT2G06908, AT2G07981, AT2G13720, AT2G14510, AT2G14710, AT2G15695, AT2G15950, AT2G15960, AT2G16490, AT2G16586, AT2G17295, AT2G17500, AT2G17590, AT2G17960, AT2G18240, AT2G18340, AT2G18540, AT2G18680, AT2G18876, AT2G19210, AT2G19310, AT2G19320,
AT2G19790, AT2G19940, AT2G20250, AT2G21030, AT2G21040, AT2G21130, AT2G21300, AT2G21510, AT2G21720, AT2G21780, AT2G21960, AT2G22080, AT2G22241, AT2G23171, AT2G23390, AT2G23400, AT2G23790, AT2G24360, AT2G24410, AT2G24420, AT2G24440, AT2G24550, AT2G25430, AT2G25460, AT2G26380,
AT2G27330, AT2G27340, AT2G27420, AT2G27590, AT2G28200, AT2G28720, AT2G28730, AT2G28940, AT2G28990, AT2G29628, AT2G30000, AT2G30766, AT2G31130, AT2G31271, AT2G31790, AT2G31850, AT2G32020, AT2G32220, AT2G32315, AT2G32320, AT2G32415, AT2G33180, AT2G33250, AT2G33630, AT2G33640,
AT2G33680, AT2G34450, AT2G34460, AT2G34620, AT2G34740, AT2G34990, AT2G35290, AT2G35880, AT2G36030, AT2G36140, AT2G36145, AT2G36200, AT2G36571, AT2G36580, AT2G36630, AT2G36632, AT2G36670, AT2G36895, AT2G37240, AT2G37290, AT2G37470, AT2G37478, AT2G37480, AT2G37585, AT2G37650,
AT2G37660, AT2G37780, AT2G37800, AT2G37810, AT2G37870, AT2G37880, AT2G37980, AT2G38660, AT2G38740, AT2G38820, AT2G38905, AT2G38970, AT2G39170, AT2G39260, AT2G39270, AT2G39865, AT2G39870, AT2G39950, AT2G40120, AT2G40310, AT2G40350, AT2G40400, AT2G40480, AT2G40600, AT2G40860,
AT2G41190, AT2G41312, AT2G41710, AT2G41870, AT2G42220, AT2G42560, AT2G42750, AT2G42950, AT2G43120, AT2G43240, AT2G43390, AT2G43480, AT2G44300, AT2G44304, AT2G44320, AT2G44330, AT2G44660, AT2G44730, AT2G44920, AT2G45300, AT2G45590, AT2G45610, AT2G45630, AT2G45685, AT2G45720,
AT2G45730, AT2G45820, AT2G45840, AT2G45910, AT2G46170, AT2G46290, AT2G46300, AT2G46308, AT2G46520, AT2G46535, AT2G46630, AT2G46787, AT2G46910, AT2G46995, AT2G47390, AT2G47640, AT2G47660, AT2G47710, AT2G47720, AT2G47740, AT2G47780, AT2G48000, AT2G48030, AT3G01060, AT3G01570,
AT3G01572, AT3G01850, AT3G01860, AT3G02315, AT3G02320, AT3G02330, AT3G02335, AT3G02340, AT3G02480, AT3G02960, AT3G03100, AT3G03150, AT3G03160, AT3G03170, AT3G03290, AT3G03440, AT3G03680, AT3G03790, AT3G04040, AT3G04250, AT3G05193, AT3G05260, AT3G05425, AT3G05430, AT3G05460,
AT3G05600, AT3G05700, AT3G05858, AT3G06130, AT3G06570, AT3G06590, AT3G06670, AT3G06750, AT3G06780, AT3G06868, AT3G07150, AT3G07250, AT3G07260, AT3G08670, AT3G08740, AT3G08890, AT3G09470, AT3G09480, AT3G09490, AT3G09550, AT3G09870, AT3G10415, AT3G10510, AT3G11395, AT3G11415,
AT3G11560, AT3G11770, AT3G12150, AT3G12210, AT3G12320, AT3G12502, AT3G13040, AT3G13310, AT3G13510, AT3G13670, AT3G13740, AT3G13980, AT3G14060, AT3G14067, AT3G14160, AT3G14330, AT3G14340, AT3G14430, AT3G14595, AT3G14870, AT3G15090, AT3G15180, AT3G15200, AT3G15250, AT3G15251,
AT3G15280, AT3G15290, AT3G15357, AT3G15420, AT3G15430, AT3G15520, AT3G15548, AT3G15550, AT3G15670, AT3G16175, AT3G16300, AT3G16851, AT3G16990, AT3G17365, AT3G17520, AT3G17530, AT3G18170, AT3G18350, AT3G18360, AT3G18362, AT3G18860, AT3G18950, AT3G19000, AT3G19035, AT3G19274,
AT3G19340, AT3G19540, AT3G20170, AT3G20340, AT3G21320, AT3G21460, AT3G21600, AT3G21781, AT3G22100, AT3G22250, AT3G22440, AT3G22670, AT3G22968, AT3G22970, AT3G23080, AT3G23700, AT3G24180, AT3G24190, AT3G24517, AT3G24780, AT3G24840, AT3G25160, AT3G25233, AT3G25240, AT3G25400,
AT3G25880, AT3G26360, AT3G26910, AT3G26935, AT3G27025, AT3G27250, AT3G27360, AT3G27680, AT3G27870, AT3G28430, AT3G28590, AT3G28690, AT3G29075, AT3G29305, AT3G29310, AT3G29720, AT3G30580, AT3G31051, AT3G31910, AT3G32400, AT3G32896, AT3G32905, AT3G41761, AT3G41762, AT3G41768,
AT3G41979, AT3G42786, AT3G44950, AT3G46020, AT3G46450, AT3G46630, AT3G46720, AT3G47010, AT3G47020, AT3G48390, AT3G48510, AT3G48515, AT3G48660, AT3G48800, AT3G48810, AT3G48820, AT3G48830, AT3G49140, AT3G49796, AT3G49830, AT3G50380, AT3G50650, AT3G50651, AT3G50690, AT3G50845,
AT3G50850, AT3G50860, AT3G50895, AT3G50910, AT3G51000, AT3G51200, AT3G51250, AT3G51360, AT3G51890, AT3G51980, AT3G51990, AT3G52110, AT3G52220, AT3G52230, AT3G53040, AT3G53170, AT3G53400, AT3G53402, AT3G53470, AT3G53640, AT3G53650, AT3G53668, AT3G53670, AT3G53830, AT3G54000,
AT3G54130, AT3G54440, AT3G54500, AT3G54625, AT3G54804, AT3G55570, AT3G55573, AT3G56020, AT3G56050, AT3G56140, AT3G56320, AT3G56330, AT3G56350, AT3G56360, AT3G56370, AT3G56570, AT3G56580, AT3G56600, AT3G56750, AT3G56920, AT3G57540, AT3G57890, AT3G57970, AT3G58140, AT3G58440,
AT3G58450, AT3G58640, AT3G58980, AT3G59052, AT3G59200, AT3G59470, AT3G59580, AT3G60200, AT3G60510, AT3G60540, AT3G60690, AT3G61260, AT3G61690, AT3G61826, AT3G61930, AT3G61960, AT3G62097, AT3G62110, AT3G62260, AT3G62590, AT3G62710, AT3G63020, AT3G63070, AT3G63290, AT3G63340,
AT3G63480, AT4G00040, AT4G00085, AT4G00695, AT4G00700, AT4G00810, AT4G00840, AT4G01130, AT4G01328, AT4G01670, AT4G01810, AT4G01860, AT4G01865, AT4G01880, AT4G01883, AT4G02005, AT4G02110, AT4G03010, AT4G03150, AT4G03340, AT4G03610, AT4G04690, AT4G05070, AT4G05071, AT4G05470,
AT4G05523, AT4G06688, AT4G07950, AT4G08240, AT4G08330, AT4G09060, AT4G09120, AT4G09432, AT4G09620, AT4G09630, AT4G09750, AT4G10730, AT4G10940, AT4G10955, AT4G10970, AT4G11175, AT4G11355, AT4G11390, AT4G11560, AT4G11570, AT4G11845, AT4G11910, AT4G12130, AT4G12432, AT4G12680,
AT4G13010, AT4G13245, AT4G13530, AT4G14260, AT4G14270, AT4G14310, AT4G14315, AT4G14420, AT4G14490, AT4G14500, AT4G14620, AT4G14622, AT4G14720, AT4G14900, AT4G15120, AT4G15140, AT4G15470, AT4G16155, AT4G16180, AT4G16190, AT4G16490, AT4G16500, AT4G16510, AT4G16540, AT4G16550,
AT4G16630, AT4G16660, AT4G17280, AT4G17540, AT4G17560, AT4G17718, AT4G18150, AT4G18580, AT4G18590, AT4G18920, AT4G18940, AT4G19130, AT4G19140, AT4G19190, AT4G19380, AT4G19420, AT4G19550, AT4G20250, AT4G20690, AT4G20700, AT4G20760, AT4G21260, AT4G21310, AT4G21926, AT4G21930,
AT4G22592, AT4G23420, AT4G23432, AT4G23620, AT4G24100, AT4G24110, AT4G24480, AT4G25580, AT4G25620, AT4G25660, AT4G25670, AT4G25672, AT4G26450, AT4G26630, AT4G26770, AT4G26810, AT4G26820, AT4G27657, AT4G27720, AT4G27840, AT4G29390, AT4G29400, AT4G29905, AT4G29960, AT4G30060,
AT4G30250, AT4G30490, AT4G30500, AT4G30780, AT4G30830, AT4G31115, AT4G31310, AT4G31330, AT4G31340, AT4G31510, AT4G32080, AT4G32105, AT4G32330, AT4G32480, AT4G32750, AT4G32760, AT4G33080, AT4G33310, AT4G33467, AT4G33540, AT4G33550, AT4G33560, AT4G33625, AT4G33905, AT4G33980,
AT4G34630, AT4G34730, AT4G34840, AT4G35170, AT4G35720, AT4G35850, AT4G36600, AT4G36700, AT4G36820, AT4G37220, AT4G37240, AT4G37380, AT4G37480, AT4G37895, AT4G38060, AT4G38401, AT4G38410, AT4G38700, AT4G38810, AT4G38940, AT4G38950, AT4G39420, AT4G39700, AT4G39838, AT4G39952,
AT4G39986, AT4G40011, AT4G40065, AT4G40070, AT4G40085, AT5G01075, AT5G01200, AT5G01260, AT5G01350, AT5G01670, AT5G01850, AT5G01881, AT5G02021, AT5G02090, AT5G02160, AT5G02430, AT5G02570, AT5G02580, AT5G02811, AT5G02940, AT5G02950, AT5G02960, AT5G03140, AT5G03285, AT5G03495,
AT5G03705, AT5G03905, AT5G03990, AT5G04000, AT5G04090, AT5G04270, AT5G04885, AT5G05200, AT5G05210, AT5G05220, AT5G05250, AT5G05965, AT5G06220, AT5G06970, AT5G06980, AT5G07090, AT5G07360, AT5G08630, AT5G08670, AT5G08680, AT5G09445, AT5G09940, AT5G10070, AT5G10080, AT5G10190,
AT5G10340, AT5G10730, AT5G10740, AT5G10745, AT5G10980, AT5G10990, AT5G11090, AT5G11620, AT5G11700, AT5G11980, AT5G11990, AT5G12940, AT5G13100, AT5G13140, AT5G13900, AT5G14370, AT5G14500, AT5G14990, AT5G15120, AT5G15175, AT5G15180, AT5G15190, AT5G15500, AT5G15510, AT5G15560,
AT5G15570, AT5G15845, AT5G15853, AT5G15910, AT5G15948, AT5G15950, AT5G16110, AT5G16120, AT5G16210, AT5G16375, AT5G16500, AT5G16520, AT5G16810, AT5G16990, AT5G17040, AT5G17233, AT5G17750, AT5G18320, AT5G18340, AT5G18450, AT5G18470, AT5G18850, AT5G18910, AT5G18920, AT5G19390,
AT5G19930, AT5G19940, AT5G19970, AT5G20190, AT5G21940, AT5G22190, AT5G22450, AT5G22470, AT5G22788, AT5G22794, AT5G23280, AT5G23470, AT5G23890, AT5G24060, AT5G24155, AT5G24580, AT5G24810, AT5G24820, AT5G24940, AT5G24970, AT5G24980, AT5G25100, AT5G25240, AT5G25280, AT5G25340,
AT5G25550, AT5G27238, AT5G27460, AT5G27470, AT5G27760, AT5G28060, AT5G28262, AT5G28740, AT5G29210, AT5G32597, AT5G35450, AT5G36100, AT5G36210, AT5G37710, AT5G39090, AT5G39350, AT5G39520, AT5G39535, AT5G39560, AT5G39570, AT5G40340, AT5G40660, AT5G40670, AT5G40800, AT5G40855,
AT5G40860, AT5G40945, AT5G41050, AT5G41060, AT5G42050, AT5G42092, AT5G42440, AT5G42570, AT5G42680, AT5G43100, AT5G43550, AT5G43770, AT5G43830, AT5G44060, AT5G44310, AT5G44540, AT5G44860, AT5G45480, AT5G45630, AT5G45660, AT5G45690, AT5G45700, AT5G45740, AT5G45745, AT5G45790,
AT5G45840, AT5G46380, AT5G46390, AT5G46670, AT5G47020, AT5G47180, AT5G47190, AT5G47380, AT5G47400, AT5G47420, AT5G47530, AT5G47550, AT5G47590, AT5G48610, AT5G48655, AT5G49138, AT5G49140, AT5G49152, AT5G49540, AT5G49555, AT5G49700, AT5G50136, AT5G50140, AT5G50230, AT5G50360,
AT5G50361, AT5G50460, AT5G51110, AT5G51340, AT5G51670, AT5G51980, AT5G52420, AT5G52430, AT5G52950, AT5G52960, AT5G52980, AT5G52990, AT5G53050, AT5G53220, AT5G53260, AT5G53270, AT5G53440, AT5G53490, AT5G54300, AT5G54540, AT5G54970, AT5G55040, AT5G55180, AT5G55505, AT5G55508,
AT5G55580, AT5G55640, AT5G55950, AT5G56040, AT5G56100, AT5G56190, AT5G57100, AT5G57230, AT5G57345, AT5G57760, AT5G57790, AT5G58090, AT5G58100, AT5G58150, AT5G58160, AT5G58400, AT5G58800, AT5G59080, AT5G59330, AT5G59480, AT5G59740, AT5G59960, AT5G59990, AT5G60630, AT5G61190,
AT5G61510, AT5G61520, AT5G61530, AT5G61820, AT5G61830, AT5G61940, AT5G62400, AT5G62420, AT5G63190, AT5G63380, AT5G63700, AT5G64170, AT5G64180, AT5G64220, AT5G64710, AT5G64780, AT5G64790, AT5G64850, AT5G64910, AT5G64970, AT5G64980, AT5G65120, AT5G65166, AT5G65260, AT5G65300,
AT5G65370, AT5G65440, AT5G65950, AT5G66050, AT5G66053, AT5G66120, AT5G66340, AT5G66480, AT5G66520, AT5G66568, AT5G66580, AT5G66650, AT5G66660, AT5G66740, AT5G66810, AT5G67140, AT5G67220, AT5G67410, AT5G67460, ATAF1, ATATH8, ATB' BETA, ATCSA-1, ATERDJ3B, ATG18B,
ATG8E, ATG8G, ATGSTF13, ATH13, ATK1, AtLEA4-1, ATLP-1, ATOEP16-2, ATPC1, ATRAD17, ATS3, AtS40-3, ATSDI1, ATSPO11-1, ATTPPA, ATTRX4, AUG6, BAG1, BAG2, BAG7, BAK1, BAM1, BAM4, BARD1, BBD1,
BBX10, BBX16, BBX19, BBX27, BBX28, BBX29, BBX32, BEH2, BEH3, BGAL8, BGLU25, BGLU43, BGLU44, BIP2, BIP3, BMY3, BOA, BOR5, BRCA2(IV), BRCA2B, BRG2, BRU6, BRX, BRXL4, BT1,
BT2, BTI3, BTS, BUB3.1, BUG22, bZIP, BZIP25, bZIP5, c-NAD-MDH1, CAB1, CAC1, CALS1, CALS5, CAM2, CAMBP25, CAP1, CaS, CAT2, CBF1, CBF2, CBF4, CCA1, CCB3, CDF2, CDPK6,
CDT1A, CDT1B, CEJ1, CESA1, CGLD27, CH1, CHR4, CHR5, CHY1, CID6, CIPK12, CIPK15, CIPK16, CIPK9, ckl4, CKX5, CLH1, CLPP5, CLS, CLT1, CNI1, CNX1, CNX3, CO, COL4,
COL5, COR27, COR314-TM2, COR413-PM1, COR413-PM2, CP12-1, CPA, CPI1, CPK15, CPL3, Cpn60beta3, CPR5, CPSRP54, cPT1, cPT9, CRF3, CRF5, CRF6, CRK41, CRL, CRN, CRR21, CRR3, CRT1a, CRT1b,
CRU3, CRY3, CS26, CSP3, CSY3, CW9, CYCB2;3, CYCD1;1, CYCP2;1, cycp3;1, CYCT1;2, CYP72A15, CYP81D4, CYP97B3, CYSA, CYTC-2, DAL1, DAN1, DAW1, DDL, DEAR2, DER1, DGAT3, DGD1, DGK1,
DHAR3, DHDPS2, DIN10, DIN4, DJ1A, DJ1B, DL1E, DMC1, DML2, DREB2B, DREB2C, DRT112, DTA2, DUF6, DWA3, DWF5, ECA4, ECIP1, ECP63, EDA6, EDA8, EDL3, EDR2, ELF4-L1, EMB1025,
EMB2766, EMB3101, EMB3126, EMB3147, EMB975, ENDO5, ENODL11, ENODL16, ENODL9, ENP, EPC1, EPR1, ERCC1, ERD10, ERD14, ERD2, ERD9, ERF15, ERF8, ERS, ETC1, ETFQO, ETP1, EX1, EXL2,
EXL4, EXLA1, EXLA2, EXO70H3, EXPA16, EXPA2, FBA1, FBP, FBS1, FBS3, FBW2, FD1, FdC2, FDH, FED A, FEI2, FER2, FER3, FER4, Fes1C, FHY1, FIM1, FKF1, FLA18, FLC,
FLR1, FLS1, FMO, FMO GS-OX1, FMO GS-OX3, FNR2, FRO3, ftsh7, FUS9, FUT4, G2484-1, G3Pp4, G6PD6, GAF1, GALS2, GAMMA CA3, GAMMA-VPE, GAPCP-1, GAPCP-2, GATL2, GAUT7, GBF1, GBF2, GBF3, GBSS1,
GDPD2, GDPD5, GEA6, GEX2, GH3.1, GH3.3, GH9A1, GH9A3, GH9B16, GI, GIF3, GLN1;5, GLX1, GLYI4, GLYI7, GolS10, GolS2, GolS3, GPAT7, GPX6, GPX8, GR1, GRF8, GRP2, GRP2B,
GSTF8, GSTL3, GSTU1, GSTU9, GTE8, GTL1, GUN5, GUT1, H2AXA, HA11, HA3, HAE, HAI1, HAI2, HAOX2, HB17, HCA2, HCEF1, HCF107, HCF109, HCF136, HCF244, HEC1, HEME2, HGO,
HHP3, HIRA, HIS1-3, HIT3, HMGB3, HMGB4, HMGB6, HOG1, HON4, HON5, HPR, HRD, Hrd1B, HSA32, HSF3, HSFA1E, HSFA3, HTA7, HTA8, HTB11, HTB9, HUB2, HVA22B, HVA22K, IBR5,
ICK1, IDD1, IDH-V, IMD2, IMPA-9, IPK2a, iqd32, IQD5, IRX14, IRX14-L, IRX9-L, ISU1, IWS1, JAC1, KAB1, KAI2, KAT2, KCO5, KICP-02, KIN2, KINESIN-12B, KLCR1, KLCR2, KMS2, KNAT4,
KT2/3, KUP3, KUP5, LACS8, LBD1, LBD4, LBD41, LCV2, LDOX, LEA, LEA4-5, LEA7, LEJ2, LEP, LHB1B1, LHB1B2, LHCA1, LHCA4, Lhca5, Lhca6, LHCB2.2, LHCB2.3, LHCB4.1, LHCB6, LHY,
LON2, LPA3, LPAT5, LPPepsilon1, LPPgamma, LSF1, LTP3, MAF3, MAKR3, MAN7, MAP18, MAP65-2, MAPKKK14, MAPKKK16, MAPKKK17, MAPKKK18, MBD4, MBD7, MC4, MCC1, MCCA, MCM10, MDAR1, MEB2, MEE31,
MEE65, MEF20, MES8, MGT7, MIPS1, MIPS2, MIPS3, MIR158b, MIR159a, MIR165a, MIR168b, MIR172b, MIR408, MIR777, MIR825, MKK10, MLO4, MPC, MPK15, MPK20, MPK5, MPK7, MRH1, MRL1, MRL7-L,
MS5, MSH4, MSL2, MSRB1, MT1A, MT2B, MTACP-1, MTHSC70-2, MTM1, MTP11, MUR3, MYB105, MYB116, MYB12, MYB3, MYB47, MYB70, MYB77, NAC019, NAC032, NAC053, NAC069, NAC076, NAC089, NAC102,
NAC2, NAC3, NAD-ME2, NCED9, NDA1, NDB2, NDB3, NDF5, NdhO, NEF1, NET2C, NET3A, NF-YA1, NF-YB2, NF-YB5, NF-YC2, NF-YC9, NFU1, NHD1, NHX3, NodGS, NOL, NOXY2, NPR3, NS1,
NTL8, NTMC2T2.1, NTMC2T6.2, NUDT2, NUDX25, NYC1, NYE1, OASA1, OLEO1, OPT3, ORA47, ORG1, ORP1C, OSB1, OTLD1, OTP81, OXS2, p24beta2, p24delta5, P58IPK, PAA2, PABN1, PAO3, PAP16, PBP1,
PBS2, PCAP1, PCL1, PD1, PDAT, PDC2, PDH-E1 BETA, PDIL1-3, PDIL2-2, PDS1, PDV1, PEN3, PER1, PERK14, PETE1, PEX11D, PEX12, PEX22, PFA-DSP3, PFK2, PGR5-LIKE A, PHB1, PHB5, PHO2, Phox3,
PHS1, PI4K GAMMA 4, PI4K GAMMA 7, PIF4, PIL6, PIMT2, PIN4, PIRL4, PIRL9, PLP3a, PLP3b, PLPB, PMAT1, PMEPCRF, PMSR4, PNC2, PnsB1, POD1, POP2, POR C, PP2-A15, PP2CG1, PPa2, PPD1, PQL3,
PRA1.A3, PRA8, PRF5, PRIN2, PRK, PRN, PRR3, PRR5, PRR7, PRR9, PSAE-1, PSAE-2, PSAH-1, PSAH2, PSAN, PSAT1, PSB27, PSB28, PSB29, PSBO1, PSBO2, PSBP-1, PSBP-2, PSBQ-2, PSBQA,
PSBR, PSBTN, PSBW, PSBX, PSI-P, PSRP5, PSY1, PTAC16, PTF1, PUB24, PUB9, PUM18, PUM5, PUP16, PYE, PYL7, PYR4, PYRB, QQS, RAB18, RAB1A, RAB1C, RAB28, RAB6A, RABA1c,
RABA2b, RABA2c, RABA4a, RABA4B, RAD23C, RBCS1A, RBCS3B, RBL, RBOHB, RD20, RDM1, REN1, RGF6, RGP2, RHD1, RHL2, RIBA2, RIBA3, RKF3, RKP, RLP1, RLP16, RMA2, ROPGEF1, ROPGEF6,
RPA70C, RPC14, RPL23AA, RPL27, RPN12b, RPS15, RPS15AD, RPS2, RRP41, RSH3, RTNLB13, RVE1, RVE2, SAC8, SAG20, SAH7, SAMBA, SAR1B, SARA1A, SBPASE, SBT4.13, SCL8, scpl1, scpl17, scpl20,
SCPL49, SCRL1, SD3, SDC, SDF2, SDG11, SDG14, SDH2-1, SDH2-3, SDN2, SDR5, SEC, SEC22, SEC61 BETA, SEP3, SFH12, SHD, SHL1, SHV3, SIEL, SIG4, SIP1, SIP2, SIP3, SIP4,
SIRANBP, SIS, SK20, SK21, SK5, SKIP1, SKIP16, SKIP2, SKIP6, SKP2A, SKP2B, SLK1, SLK2, smB, SMC2, SmD3, SMO1-2, SNRK2.3, SNRK2.7, SOL1, SPD1, SPHK1, SPHK2, SPPA, SPS3F,
SQE6, SQS1, SRF2, SRF3, SRG3, SRS, SRS4, SS1, SS3, SSP4b, STP14, STR18, STY1, STY17, STY8, SUC1, SUC2, SUC5, SULTR1;2, SUVR4, SWI1, SYN2, SYP43, SYP73, SYTA,
TAF14, TAPX, TAT7, TBL19, TBL27, TBL41, TBL45, TBP1, TBP2, TDP1, TES, TET14, TET2, TET3, TET4, THH1, THIC, TIC, Tic22-III, TIL, TIM10, TIM17-1, TIN1, TIR1, TKL,
TLP-3, TMAC2, TOC1, TOC132, TOM2A, TPC1, TPPF, TPPG, TPPH, TPPJ, TPS7, TRFL3, TRFL6, TRM34, TRM5, TROL, TRP1, TRX-M4, TSPO, TZP, U2AF35B, U3D, UBC16, UBC18, UBC32,
UBP7, UBQ10, UGE1, UGE5, UGP1, UGT71C4, UGT72E2, UGT72E3, UGT75B2, UGT78D3, UGT85A3, UGT87A2, UMAMIT11, UMAMIT2, UMAMIT9, UNE11, UNE18, UNE5, UP6, UPL4, UPL7, UVR3, VAB1, VAMP712, VHA-A2,
VHP2;2, VIM1, VIM5, VPS41, VRN5, VTI1B, WIN2, WIP2, WNK3, WNK6, WOX4, WOX5, WRKY35, WRKY47, WRKY51, WRKY8, XBAT33, XERO1, XID, XLG2, XRCC3, XT2, XTH6, XTH7, XTH9,
Y14, YCF37, YLMG2, YSL5, YSL6, YUC10, YUC8, ZFHD1, ZIF1, ZKT
